Organism: Mus musculus
Source: miEAA, GO Annotations indirect mature

microRNAs (52):
mmu-miR-872-5p, mmu-miR-143-3p, mmu-miR-329-3p, mmu-miR-181a-5p, mmu-miR-694, mmu-miR-24-3p, mmu-miR-362-3p, mmu-miR-466a-5p, mmu-miR-27b-3p, mmu-miR-15a-5p, mmu-miR-3473d, mmu-miR-223-3p, mmu-miR-758-3p, mmu-miR-466e-5p, mmu-miR-541-5p, mmu-miR-466i-3p, mmu-miR-673-5p, mmu-miR-1187, mmu-miR-466m-3p, mmu-miR-3059-5p, mmu-miR-26a-5p, mmu-miR-466k, mmu-miR-30e-5p, mmu-miR-672-5p, mmu-miR-425-5p,
mmu-miR-3470a, mmu-miR-466f-3p, mmu-miR-200b-3p, mmu-miR-466d-5p, mmu-miR-9-5p, mmu-miR-20a-5p, mmu-miR-27a-3p, mmu-let-7b-5p, mmu-miR-674-5p, mmu-miR-124-3p, mmu-miR-466c-5p, mmu-miR-466l-5p, mmu-miR-17-5p, mmu-miR-466p-5p, mmu-miR-324-3p, mmu-miR-301b-3p, mmu-miR-532-3p, mmu-miR-466i-5p, mmu-miR-466o-5p, mmu-miR-135a-5p, mmu-miR-106a-5p, mmu-miR-340-5p, mmu-miR-484, mmu-miR-466o-3p, mmu-miR-16-5p,
mmu-miR-466b-5p, mmu-miR-149-5p

microRNA set: negative regulation of long-term synaptic potentiation (GO:1900272)
